ARHGAP20 (Homo sapiens): relations recorded in MSigDB transcription factor motif sets

ARHGAP20 has its expression controlled by ELF2; ETS2; ETV4; FOXO4; HNF1A; LEF1; MYC; MYCN; TCF4.